# GO0033137 negative regulation of peptidyl serine phosphorylation

Organism: Homo sapiens
Source: miEAA, miRWalk GO mature

microRNAs (33):
- hsa-miR-324-5p
- hsa-miR-24-3p
- hsa-miR-103a-3p
- hsa-miR-124-3p
- hsa-miR-25-3p
- hsa-miR-125b-5p
- hsa-miR-7-5p
- hsa-miR-30a-5p
- hsa-miR-186-5p
- hsa-miR-199a-5p
- hsa-miR-16-5p
- hsa-miR-375-3p
- hsa-miR-1-3p
- hsa-miR-26b-5p
- hsa-miR-34c-5p
- hsa-miR-365a-3p
- hsa-miR-148b-3p
- hsa-miR-217-5p
- hsa-miR-346
- hsa-miR-216a-5p
- hsa-miR-100-5p
- hsa-miR-122-5p
- hsa-miR-21-5p
- hsa-miR-31-5p
- hsa-miR-98-5p
- hsa-miR-34b-5p
- hsa-miR-29a-3p
- hsa-miR-296-5p
- hsa-miR-15b-5p
- hsa-miR-125a-5p
- hsa-miR-92a-3p
- hsa-miR-504-5p
- hsa-miR-200c-3p
